Organism: Homo sapiens
Source: ChEA3 tissue library, heart
Content: genes co-expressed with the factor in samples of this tissue

Co-expressed genes (300):
GPALPP1, ZNF226, DNAJC18, TMEM192, CRYZL1, PPM1D, NEK1, MTRF1, NSUN4, YIPF6, ZNF230, ZNF791, CNOT4, MED17, TRMT10B, BKGD, PTCD2, USP8, TRAF6, RSPH3, TCEANC2, BTBD7, MTPAP, SESTD1, PRR3,
MIA2, KRABD5, ZNF527, ZNF577, RAB33B, RPL32P3, TNRC6A, SCYL3, CAPN7, LETM2, GUF1, ARID4A, CDKL3, ASXL2, THUMPD1, ARL14EP, CEP43, CCNH, TEFM, SRFBP1, LRRC28, DZIP3, TM2D1, RNF170, TRNT1,
EMSY, SENP2, ODR4, ZNF326, EEF1AKMT2, CCDC90B, ITCH, MRPS14, GGNBP2, ZNF284, ELF2, FBXO22, ZMYM6, COG5, TRIM23, CEP95, SCAF11, PEX2, ICE2, ZNF248, NEMF, ZKSCAN5, CRNKL1, TMCC1, DHFR2,
UFL1, MITD1, USP7, RUFY3, KIF3A, GIGYF2, MAPK8, TLK1, PPIL3, CACUL1, TCTN1, FOXJ3, LIAS, C8orf44, MTMR12, RNF111, IBTK, LRRFIP1, KMT5B, ZCCHC4, SNRNP48, BBIP1, YME1L1, ARID4B, ZSCAN30,
ZDHHC17, PRMT9, RBM33, PHC3, STX7, CCDC174, MRPL42, AKAP10, BORCS5, NR2C2, ZNF224, LRRC57, APPBP2, RBAK, VEZT, SUPT7L, ARMC8, ICA1L, DOP1A, DNAJC21, ZNF432, DPH6, AFG1L, CD47, ZNF570,
NMD3, METTL8, TUBGCP4, GGPS1, TUBGCP5, C9orf85, LARP1B, TRAPPC6B, XIAP, KRIT1, HINFP, DDX59, LATS1, ZNF776, VEZF1, STK3, ZNF610, CLK4, RELCH, GON4L, MFSD8, TUBE1, PALS1, KLHDC10, ZFR,
FBXO34, NAPB, CLPX, ZNF721, GPBP1, NPHP3, ZNHIT6, SEC24B, ZFYVE16, DDHD2, SMC5, LRCH1, LMBR1, SOS1, FBXO11, FAM120B, CLHC1, TYW1, CHD2, WDR20, DCAF10, DBR1, ZNF684, FMR1, OGT,
ZFC3H1, PRPF39, PPIL4, TFDP2, OSBPL9, VPS54, NR2C1, EXOC1, ESCO1, RNF168, ZNF585B, OGA, GPATCH2, ZNF595, SYNJ1, ASB3, ZNF507, XPA, NAA35, DMTF1, CEP104, KBTBD2, TAMM41, PNISR, YTHDC1,
ZNF587, MIA3, NADK2, N4BP1, ENTPD5, PHF20, MTRFR, CCDC127, PIBF1, GK5, SPATA7, TADA2A, C11orf58, CLN5, TBCCD1, HDIP1, CCNT2, CCDC186, ZNF542P, SETDB2, ANKRA2, USP25, SNAPC3, RBM26, ZNF599,
UBN2, FRS2, CSPP1, BLOC1S5, KMT2E, ZNF81, NHLRC3, DAAM1, RBPJ, ARFGEF1, ASCC1, ZBTB8A, MPLKIP, PPP4R3A, HOMEZ, OARD1, USP45, LIN52, ZBTB25, PIK3C3, OTUD4, ING3, MORC3, SOCS7, UBE2D3,
MYNN, ZNF17, PCDHB13, ACTR8, RP11-762H8.2, SERTAD2, VIRMA, TENT2, UBXN7, AGBL3, ZNF429, TAPT1, RPRD2, TTF1, BICRAL, NOM1, ZCCHC9, MLH3, WDFY2, ABRAXAS2, RAPGEF2, RAB2B, TMED8, ZSCAN26, KIAA1143,
MAP3K2, KIF16B, MARCHF6, ZKSCAN3, OTULIN, ZNF197, BET1, FXR1, MTO1, MBD5, URI1, KIN, CTD-2583A14.11, MSL2, QTMAN, ZNF7, ZNF181, RNF146, ARL10, ESF1, ZNF26, NOL8, OSBPL2, ABI2, AP5M1

Transcription factor: ZC3H8 (zinc finger CCCH-type containing 8)
